GO term: mast cell homeostasis
Species: Gallus gallus
Database: Gene Ontology annotations
Description: The process of regulating the proliferation and elimination of mast cells such that the total number of mast cells within a whole or part of an organism is stable over time in the absence of an outside stimulus.
Identifier: GO:0033023
Parent terms: is a leukocyte homeostasis; is a myeloid cell homeostasis
Aspect: biological process
Evidence codes: IEA electronic annotation

Genes annotated directly (1):
- SLC15A4 (solute carrier family 15 member 4): involved in, IEA
